Organism: Danio rerio
Source: FishEnrichr library GO Molecular Function 2018
Set type: genes annotated to a Gene Ontology molecular function

Genes (10):
camsap1a camsap1b camsap2a camsap2b camsap3 si:ch1073-365p7 tubgcp2 tubgcp3 tubgcp4 tubgcp5

Set: microtubule minus-end binding (GO:0051011)
